Organism: Arabidopsis thaliana
Source: Gene Ontology annotations
Aspect: molecular function
Evidence codes: IEA electronic annotation

Genes annotated directly (2):
- AT4G20920 (double-stranded RNA-binding domain (DsRBD)-containing protein): enables, IEA
- HEN1 (double-stranded RNA binding protein-related / DsRBD protein-like protein): enables, IEA

GO term: small RNA 2'-O-ribose methyltransferase activity
Catalysis of the transfer of a methyl group from S-adenosyl-L-methionine to the oxygen atom of a nucleoside residue in a small RNA molecule. Reaction: S-adenosyl-L-methionine + small RNA = S-adenosyl-L-homocysteine + small RNA containing a 3'-terminal 2'-O-methylnucleotide.
Identifier: GO:0090486
Synonyms: small RNA 2'-O-methyltransferase; small RNA 2'-O-methyltransferase activity
Parent terms: is a RNA 2'-O-methyltransferase activity
